medium-chain fatty acid catabolic process
Canis lupus familiaris, Gene Ontology annotations

The chemical reactions and pathways resulting in the breakdown of a medium-chain fatty acid. A medium-chain fatty acid has an aliphatic tail containing 6 to 12 carbons.

Identifier: GO:0051793
Synonyms: medium chain fatty acid catabolic process; medium chain fatty acid catabolism; medium-chain fatty acid breakdown; medium-chain fatty acid catabolism; medium-chain fatty acid degradation
Parent terms: is a fatty acid catabolic process; is a medium-chain fatty acid metabolic process
Aspect: biological process
Evidence codes: IBA biological aspect of ancestor; IEA electronic annotation

Genes annotated directly: involved in, IBA; IEA (4):
- ABHD1 (abhydrolase domain containing 1)
- ABHD2 (abhydrolase domain containing 2, acylglycerol lipase)
- ABHD3 (abhydrolase domain containing 3, phospholipase)
- ACADM (acyl-CoA dehydrogenase medium chain)
